Organism: Gallus gallus
Source: Gene Ontology annotations
Aspect: biological process
Further genes annotated only to more specific terms: 549
Evidence codes: IBA biological aspect of ancestor; IEA electronic annotation

Genes annotated directly: involved in, IEA (78):
TRNT1, EXOSC9, SNORD20, PNPT1, NEPRO, SNORD83A, EXOSC8, SNRPD1, SF3A1, DDX54, FAM179B, ZFC3H1, UTP6, EXOSC10, PRPF6, LARP6, CRNKL1, RNGTT, NOP2, ZRANB2, LOC107052340, LOC112530097, EXOSC5, DKC1, NSUN3,
EXOSC3, RTCB, CSTF3, RTCA, NOL9, LARP7, LOC112530089, MIR3528, POP4, U2SURP, LSM4, TRUB2, SUGP1, CLP1, PDCD11, LOC417551, NSUN4, DIS3, CHERP, DIS3L, DICER1, MRPL44, SSB, MIR6516, RBM8A,
A0A8V0ZRA9, ELAVL4, RBM17, EXOSC2, MRM3, TRMT61A, SART3, DROSHA, TRMT2B, EXOSC6, TARBP1, EXOSC1, SNORD37, SUGP2, RCL1, SFSWAP, LARP6L, LOC107052552, RMP24, A0A8V1ADT8, TRMT2A, SNRPD3, SRSF3, ADAT1, MRM1,
WBP11, ZNF830, FASTKD2

Genes annotated directly: involved in, IBA (7):
DNTTIP2 ISG20L2 ZCCHC8 RNASEL REXO4 EXD2 AEN

Genes annotated directly: involved in, IEA; IBA (4):
ADAR, ADARB1, ADARB2, LOC107051715

Complexes and other annotated entities (30):
- GGN10 snoRNA: involved in, IEA
- GGN100 snoRNA: involved in, IEA
- GGN112 snoRNA: involved in, IEA
- GGN120 snoRNA: involved in, IEA
- GGN140 snoRNA: involved in, IEA
- GGN148 snoRNA: involved in, IEA
- GGN29 snoRNA: involved in, IEA
- GGN3 snoRNA: involved in, IEA
- GGN44 snoRNA: involved in, IEA
- GGN54 snoRNA: involved in, IEA
- GGN71 snoRNA: involved in, IEA
- GGN86 snoRNA: involved in, IEA
- GGoACA4 small nucleolar RNA: involved in, IEA
- GGoACA5 small nucleolar RNA: involved in, IEA
- GGoCD10 small nucleolar RNA: involved in, IEA
- GGoCD2 small nucleolar RNA: involved in, IEA
- GGoCD8b small nucleolar RNA: involved in, IEA
- lncRNA (ENSGALG00010000971.1): involved in, IEA
- lncRNA (ENSGALG00010002795.1): involved in, IEA
- lncRNA (ENSGALG00010004262.1): involved in, IEA
- lncRNA (ENSGALG00010009364.1): involved in, IEA
- lncRNA (ENSGALG00010016048.1): involved in, IEA
- lncRNA (ENSGALG00010017229.1): involved in, IEA
- lncRNA (ENSGALG00010026946.1): involved in, IEA
- lncRNA (ENSGALG00010030066.1): involved in, IEA
- long non-coding RNA NONGGAT003534.2: involved in, IEA
- long non-coding RNA NONGGAT009408.2: involved in, IEA
- long non-coding RNA NONGGAT011899.2: involved in, IEA
- non-coding RNA: involved in, IEA
- U24 SnoRNA: involved in, IEA

GO term: RNA processing
Any process involved in the conversion of one or more primary RNA transcripts into one or more mature RNA molecules.
Identifier: GO:0006396
Parent terms: is a primary metabolic process; part of gene expression; part of RNA biosynthetic process
Child terms with annotated genes: tRNA-type intron splice site recognition and cleavage (4); mitochondrial RNA processing (25); RNA 5'-end processing (21); rRNA processing (144); mRNA processing (293); tRNA processing (104); RNA splicing (244); snRNA processing (27); RNA 3'-end processing (74); sno(s)RNA processing (8); regulatory ncRNA processing (41); glycoRNA biosynthetic process (1); lncRNA processing (3)
